Hydroxyfasudil Hydrochloride
Homo sapiens, DSigDB

Evidence: text mining of abstracts

Genes named with it (2):
- AURKB (aurora kinase B): PMID 20214566, 20214566, 22186620, 22186620, 22031832, 23979516
- ROCK1 (Rho associated coiled-coil containing protein kinase 1): PMID 23419011, 24136907, 22750666, 22365452, 25020806, 23763343
